# positive regulation of skeletal muscle acetylcholine-gated channel clustering

Organism: Rattus norvegicus
Source: Gene Ontology annotations
Aspect: biological process
Evidence codes: IDA direct assay; IEA electronic annotation; ISO sequence orthology; ISS sequence or structural similarity

Any process that activates or increases the frequency, rate or extent of skeletal muscle acetylcholine-gated channel clustering.

Genes annotated directly (5):
- Dag1 (dystroglycan 1): involved in, IEA; ISO
- Lama1 (laminin subunit alpha 1): involved in, IEA; ISO
- Lrp4 (LDL receptor related protein 4): involved in, IEA; ISO
- Mesd (mesoderm development LRP chaperone): involved in, ISS; ISO
- Ptn (pleiotrophin): involved in, IDA PMID:7722643

Genes annotated directly: involved in, ISO (4):
- Agrn (agrin)
- Lamb1 (laminin subunit beta 1)
- Lamc1 (laminin subunit gamma 1)
- Musk (muscle associated receptor tyrosine kinase)

Shown not to apply (1):
- Lrp5 (LDL receptor related protein 5): involved in, ISO

Identifier: GO:1904395
Synonyms: positive regulation of skeletal muscle AChR clustering; positive regulation of skeletal muscle nicotinic acetylcholine receptor clustering; up regulation of skeletal muscle acetylcholine-gated channel clustering; up regulation of skeletal muscle AChR clustering; up regulation of skeletal muscle nicotinic acetylcholine receptor clustering; up-regulation of skeletal muscle acetylcholine-gated channel clustering
Parent terms: is a positive regulation of receptor clustering; is a regulation of skeletal muscle acetylcholine-gated channel clustering
Regulates: positively regulates skeletal muscle acetylcholine-gated channel clustering
